# DIO2

Organism: Homo sapiens
Source: miEAA, miRTarBase mature

microRNAs (21):
hsa-miR-1257, hsa-miR-130b-5p, hsa-miR-3124-3p, hsa-miR-3685, hsa-miR-384, hsa-miR-4282, hsa-miR-4453, hsa-miR-4538, hsa-miR-4727-5p, hsa-miR-5001-3p, hsa-miR-5009-3p, hsa-miR-5193, hsa-miR-544a, hsa-miR-548e-5p, hsa-miR-5571-3p, hsa-miR-6738-3p, hsa-miR-6778-3p, hsa-miR-6791-3p, hsa-miR-6829-3p, hsa-miR-6836-3p, hsa-miR-7975
